# CP-601927

Organism: Homo sapiens
Source: Probes & Drugs

Targets (5):
- CHRNA2 (cholinergic receptor nicotinic alpha 2 subunit): partial agonist; biochemical pActivity 8.92
- CHRNA3 (cholinergic receptor nicotinic alpha 3 subunit): biochemical pActivity 6.99
- CHRNA4 (cholinergic receptor nicotinic alpha 4 subunit): partial agonist; biochemical pActivity 8.92; drug target
- CHRNB2 (cholinergic receptor nicotinic beta 2 subunit): partial agonist; biochemical pActivity 8.92; drug target
- CHRNB4 (cholinergic receptor nicotinic beta 4 subunit): biochemical pActivity 6.99
